GO term: nuclear envelope lumen
Species: Bos taurus
Database: Gene Ontology annotations
Description: The region between the two lipid bilayers of the nuclear envelope; 20-40 nm wide.
Identifier: GO:0005641
Synonyms: nuclear intermembrane space; perinuclear space
Parent terms: is a organelle envelope lumen; part of nuclear envelope
Aspect: cellular component
Evidence codes: IEA electronic annotation

Genes annotated directly: located in, IEA (5):
ALOX5 IGF2R NRADD SORL1 TUBB
